Organism: Sus scrofa
Source: Gene Ontology annotations
Aspect: molecular function
Evidence codes: IEA electronic annotation

Genes annotated directly (2):
- TRMT61A (tRNA methyltransferase 61A): enables, IEA
- TRMT61B (tRNA methyltransferase 61B): enables, IEA

GO term: mRNA (adenine-N1-)-methyltransferase activity
Catalysis of the reaction: S-adenosyl-L-methionine + adenine in mRNA = S-adenosyl-L-homocysteine + N(1)-methyladenine in mRNA.
Identifier: GO:0061953
Parent terms: is a mRNA methyltransferase activity
